Relations of Homo sapiens PAN3 in MSigDB transcription factor motif sets, through Pathway Commons

PAN3 has its expression controlled by ZEB1.